myo-inositol import across plasma membrane
Candidozyma auris, Gene Ontology annotations

The directed movement of myo-inositol from outside of a cell, across the plasma membrane and into the cytosol.

Identifier: GO:1904679
Synonyms: myo-inositol import into cell
Parent terms: is a polyol transmembrane transport; is a myo-inositol transport; is a import across plasma membrane
Aspect: biological process
Evidence codes: IEA electronic annotation

Genes annotated directly (1):
- B9J08_000172: acts upstream of or within, IEA
